STX4
Homo sapiens, miEAA, miRTarBase mature

microRNAs (87):
- hsa-miR-940
- hsa-miR-512-3p
- hsa-miR-548ah-3p
- hsa-miR-5787
- hsa-miR-455-3p
- hsa-miR-939-3p
- hsa-miR-302b-3p
- hsa-miR-5588-3p
- hsa-miR-520e-3p
- hsa-miR-618
- hsa-miR-661
- hsa-miR-548am-3p
- hsa-miR-5688
- hsa-miR-106b-5p
- hsa-miR-150-5p
- hsa-miR-6884-5p
- hsa-miR-548j-3p
- hsa-miR-302e
- hsa-miR-548aj-3p
- hsa-miR-373-3p
- hsa-miR-548ae-3p
- hsa-miR-520d-3p
- hsa-miR-302a-3p
- hsa-miR-302c-3p
- hsa-miR-186-3p
- hsa-miR-520h
- hsa-miR-4505
- hsa-miR-6808-5p
- hsa-miR-17-5p
- hsa-miR-1827
- hsa-miR-3929
- hsa-miR-24-3p
- hsa-miR-22-3p
- hsa-miR-7977
- hsa-miR-4731-5p
- hsa-miR-548q
- hsa-miR-548x-3p
- hsa-miR-4478
- hsa-miR-302d-3p
- hsa-miR-3130-3p
- hsa-miR-4252
- hsa-miR-6771-5p
- hsa-miR-526b-3p
- hsa-miR-6506-5p
- hsa-miR-519d-3p
- hsa-miR-6499-5p
- hsa-miR-17-3p
- hsa-miR-495-3p
- hsa-miR-6746-5p
- hsa-miR-20b-5p
- hsa-miR-5589-5p
- hsa-miR-5690
- hsa-miR-5186
- hsa-miR-665
- hsa-miR-214-5p
- hsa-miR-6894-3p
- hsa-miR-520a-3p
- hsa-miR-128-2-5p
- hsa-miR-20a-5p
- hsa-miR-93-5p
- hsa-miR-5684
- hsa-miR-520b-3p
- hsa-miR-128-1-5p
- hsa-miR-6781-5p
- hsa-miR-16-5p
- hsa-miR-372-3p
- hsa-miR-485-5p
- hsa-miR-619-5p
- hsa-miR-6514-3p
- hsa-miR-4722-5p
- hsa-miR-4787-5p
- hsa-miR-675-5p
- hsa-miR-520c-3p
- hsa-miR-3178
- hsa-miR-106a-5p
- hsa-miR-6811-3p
- hsa-miR-6847-3p
- hsa-miR-6778-3p
- hsa-miR-548aq-3p
- hsa-miR-3116
- hsa-miR-4466
- hsa-miR-4284
- hsa-miR-6893-5p
- hsa-miR-5089-5p
- hsa-miR-2861
- hsa-miR-4763-5p
- hsa-miR-520g-3p
